Organism: Caenorhabditis elegans
Source: Gene Ontology annotations
Aspect: biological process
Evidence codes: IBA biological aspect of ancestor; IEA electronic annotation

Genes annotated directly (2):
- atg-5 (Autophagy-related protein 5): involved in, IEA
- vps-16 (Vacuolar protein sorting-associated protein 16 homolog): involved in, IEA

Genes annotated directly: involved in, IBA (4):
- ppk-3 (1-phosphatidylinositol-3-phosphate 5-kinase)
- vps-11 (Vacuolar protein sorting-associated protein 11 homolog)
- vps-4 (vesicle-fusing ATPase)
- wdfy-3 (WD repeat and FYVE domain-containing protein 3)

Further genes annotated to more specific terms (60):
aexr-2, allo-1, apb-3, apm-3, atg-10, atg-13, atg-16.1, atg-16.2, atg-18, atg-2, atg-3, atg-4.1, atg-4.2, atg-7, atg-9, bec-1, ccz-1, ced-1, ctns-1, cup-14, cup-15, D2085.7, egli-1, elt-3, emc-6,
epg-3, epg-6, epg-7, epg-8, epg-9, F56C9.10, gba-1, gba-2, gba-3, gba-4, glo-1, hpk-1, lgg-1, lgg-2, lgg-3, lst-4, mrp-4, rab-1, rab-14, rab-19, rab-7, snx-1, snx-6, T07F12.4, tat-1,
umps-1, unc-51, vps-18, vps-33.1, vps-34, vps-39, vps-41, Y105C5A.24, ykt-6, ZC247.1

GO term: vacuole organization
A process that is carried out at the cellular level which results in the assembly, arrangement of constituent parts, or disassembly of a vacuole.
Identifier: GO:0007033
Synonyms: vacuole organisation
Parent terms: is a organelle organization
Child terms with annotated genes: lytic vacuole organization (23); vacuole fusion (7); autophagosome organization (34)
